Organism: Homo sapiens
Source: Probes & Drugs

Targets (13):
- EPHA1 (EPH receptor A1): biochemical pActivity 5.52
- EPHA2 (EPH receptor A2): biochemical pActivity 5.51; cellular pActivity 5.03
- EPHA3 (EPH receptor A3): biochemical pActivity 5.46
- EPHA4 (EPH receptor A4): biochemical pActivity 5.42
- EPHA5 (EPH receptor A5): biochemical pActivity 5.58
- EPHA6 (EPH receptor A6): biochemical pActivity 5.46
- EPHA7 (EPH receptor A7): biochemical pActivity 5.6
- EPHA8 (EPH receptor A8): biochemical pActivity 5.51
- EPHB1 (EPH receptor B1): biochemical pActivity 5.6
- EPHB2 (EPH receptor B2): biochemical pActivity 5.27
- EPHB3 (EPH receptor B3): biochemical pActivity 5.41
- EPHB4 (EPH receptor B4): biochemical pActivity 5.54
- EPHB6 (EPH receptor B6): biochemical pActivity 5.48

Compound: UniPR1331
